hyperphosphatasia with impaired intellectual development syndrome 2
Danio rerio, Alliance of Genome Resources disease annotations

A hyperphosphatasia with impaired intellectual development syndrome that has material basis in compound heterozygous mutation in the PIGO gene on chromosome 9p13.

Identifier: DOID:0070434
Synonyms: GLYCOSYLPHOSPHATIDYLINOSITOL BIOSYNTHESIS DEFECT 6; GPIBD6; HPMRS2; HYPERPHOSPHATASIA WITH INTELLECTUAL DISABILITY SYNDROME 2; Hyperphosphatasia with Mental Retardation Syndrome 2; PIGO-RELATED CONDITION
Parent terms: is a hyperphosphatasia with impaired intellectual development syndrome
Evidence codes: IEA electronic annotation

Associated genes (1):
- pigo (phosphatidylinositol glycan anchor biosynthesis, class O): implicated via orthology, IEA based on PIGO (Hsa)
